GO term: positive regulation of growth hormone receptor signaling pathway
Species: Mus musculus
Database: Gene Ontology annotations
Description: Any process that increases the rate, frequency or extent of the growth hormone receptor signaling pathway. The growth hormone receptor signaling pathway is the series of molecular signals generated as a consequence of growth hormone receptor binding to its physiological ligand.
Identifier: GO:0060399
Synonyms: positive regulation of growth hormone receptor signalling pathway
Parent terms: is a positive regulation of signal transduction; is a regulation of growth hormone receptor signaling pathway
Regulates: positively regulates growth hormone receptor signaling pathway
Aspect: biological process
Evidence codes: IMP mutant phenotype

Genes annotated directly (3):
- Adrm1 (adhesion regulating molecule 1 26S proteasome ubiquitin receptor): involved in, IMP PMID:21048919
- Jak2 (Janus kinase 2): involved in, IMP PMID:17761766
- Mbd5 (methyl-CpG binding domain protein 5): acts upstream of or within, IMP PMID:23077600
